Organism: Homo sapiens
Source: DSigDB
Evidence: ChEMBL activity

Targets (4):
- SMN1; SMN2: Potency 11220.2 nM
- HSD17B10 (hydroxysteroid 17-beta dehydrogenase 10): Potency 25118.9 nM
- CYP1A2 (cytochrome P450 family 1 subfamily A member 2): AC50 5011.87 nM
- GBA1 (glucosylceramidase beta 1): Potency 7943.3 nM

Compound: DCQX
